dopaminergic neuron differentiation
Caenorhabditis elegans, Gene Ontology annotations

The process in which a neuroblast acquires the specialized structural and functional features of a dopaminergic neuron, a neuron that secretes dopamine.

Identifier: GO:0071542
Parent terms: is a neuron differentiation
Aspect: biological process
Evidence codes: IBA biological aspect of ancestor; IGI genetic interaction; IMP mutant phenotype

Genes annotated directly (8):
- ast-1 (Transcription factor ast-1): involved in, IMP PMID:19287374; IMP PMID:23788625
- ceh-43 (Homeobox domain-containing protein;Homeobox protein ceh-43): involved in, IMP PMID:23788625
- tmem-132 (Transmembrane protein 132 homolog): involved in, IMP PMID:33726789
- ceh-20 (Homeobox protein ceh-20): involved in, IMP PMID:23788625
- ham-1 (Stork-head box protein ham-1): involved in, IMP PMID:28659600
- pig-1 (Maternal embryonic leucine zipper kinase): involved in, IGI with ham-1 PMID:28659600
- ceh-60 (Homeobox protein ceh-60): involved in, IGI with ceh-20 PMID:23788625
- manf-1 (Mesencephalic astrocyte-derived neurotrophic factor homolog): involved in, IBA
